Gene set: MP_INCREASED_LIVER_WEIGHT
Species: Mus musculus
Database: MSigDB 2026.2.Mm, Mammalian Phenotype Ontology
Description: a greater than average weight of the bile-secreting exocrine gland
Exact source: MP:0002981

Members (139):
- 2010003K11Rik (RIKEN cDNA 2010003K11 gene)
- a (nonagouti)
- Abcc2 (ATP-binding cassette, sub-family C member 2)
- Abcg5 (ATP binding cassette subfamily G member 5)
- Acot12 (acyl-CoA thioesterase 12)
- Acox1 (acyl-Coenzyme A oxidase 1, palmitoyl)
- Acsm3 (acyl-CoA synthetase medium-chain family member 3)
- Agpat2 (1-acylglycerol-3-phosphate O-acyltransferase 2)
- Aida (axin interactor, dorsalization associated)
- Akr1b7 (aldo-keto reductase family 1, member B7)
- Alkbh7 (alkB homolog 7)
- Alms1 (ALMS1, centrosome and basal body associated)
- Angptl3 (angiopoietin-like 3)
- Arnt2 (aryl hydrocarbon receptor nuclear translocator 2)
- Atp5if1 (ATP synthase inhibitory factor subunit 1)
- Babam1 (BRISC and BRCA1 A complex member 1)
- Bbs2 (Bardet-Biedl syndrome 2)
- Bckdk (branched chain ketoacid dehydrogenase kinase)
- Bhmt (betaine-homocysteine methyltransferase)
- Bscl2 (BSCL2 lipid droplet biogenesis associated, seipin)
- Cav1 (caveolin 1, caveolae protein)
- Ces2a (carboxylesterase 2A)
- Clca2 (chloride channel accessory 2)
- Cldn12 (claudin 12)
- Clspn (claspin)
- Cybrd1 (cytochrome b reductase 1)
- Cyp11b1 (cytochrome P450, family 11, subfamily b, polypeptide 1)
- Cyp1a1 (cytochrome P450, family 1, subfamily a, polypeptide 1)
- Cyp27a1 (cytochrome P450, family 27, subfamily a, polypeptide 1)
- Cyp2c70 (cytochrome P450, family 2, subfamily c, polypeptide 70)
- Decr1 (2,4-dienoyl CoA reductase 1, mitochondrial)
- Dguok (deoxyguanosine kinase)
- Dnajc15 (DnaJ heat shock protein family (Hsp40) member C15)
- Fabp2 (fatty acid binding protein 2, intestinal)
- Fads2 (fatty acid desaturase 2)
- Fech (ferrochelatase)
- Ffar4 (free fatty acid receptor 4)
- Fgf21 (fibroblast growth factor 21)
- Fhip2b (FHF complex subunit HOOK interacting protein 2B)
- Fnip1 (folliculin interacting protein 1)
- G6pc1 (glucose-6-phosphatase catalytic subunit 1)
- Gba1 (glucosylceramidase beta 1)
- Gcgr (glucagon receptor)
- Gnmt (glycine N-methyltransferase)
- Gpat3 (glycerol-3-phosphate acyltransferase 3)
- Gpi1 (glucose-6-phosphate isomerase 1)
- Gpr101 (G protein-coupled receptor 101)
- Gpr12 (G-protein coupled receptor 12)
- Gpr45 (G protein-coupled receptor 45)
- Gpr61 (G protein-coupled receptor 61)
- Grn (granulin)
- Gstz1 (glutathione transferase zeta 1 (maleylacetoacetate isomerase))
- Gtf2ird1 (general transcription factor II I repeat domain-containing 1)
- Hacl1 (2-hydroxyacyl-CoA lyase 1)
- Hgsnat (heparan-alpha-glucosaminide N-acetyltransferase)
- Hint2 (histidine triad nucleotide binding protein 2)
- Hmgcs2 (3-hydroxy-3-methylglutaryl-Coenzyme A synthase 2)
- Hnf1a (HNF1 homeobox A)
- Hoxc13 (homeobox C13)
- Hpcal1 (hippocalcin-like 1)
- Ids (iduronate 2-sulfatase)
- Ifitm1 (interferon induced transmembrane protein 1)
- Igf2 (insulin-like growth factor 2)
- Igf2bp2 (insulin-like growth factor 2 mRNA binding protein 2)
- Igfbp2 (insulin-like growth factor binding protein 2)
- Igfbp3 (insulin-like growth factor binding protein 3)
- Iigp1c (interferon inducible GTPase 1C)
- Il1r1 (interleukin 1 receptor, type I)
- Kbtbd2 (kelch repeat and BTB (POZ) domain containing 2)
- Klf3 (Kruppel-like transcription factor 3 (basic))
- Klf6 (Kruppel-like transcription factor 6)
- Kmt2b (lysine (K)-specific methyltransferase 2B)
- Lcn2 (lipocalin 2)
- Ldha (lactate dehydrogenase A)
- Ldlr (low density lipoprotein receptor)
- Lep (leptin)
- Lepr (leptin receptor)
- Letmd1 (LETM1 domain containing 1)
- Lgals3 (lectin, galactose binding, soluble 3)
- Lgmn (legumain)
- Lipa (lipase A, lysosomal acid type)
- Lta (lymphotoxin A)
- Marveld2 (MARVEL (membrane-associating) domain containing 2)
- Mat1a (methionine adenosyltransferase 1A)
- Mc4r (melanocortin 4 receptor)
- Mecp2 (methyl CpG binding protein 2)
- Mettl23 (methyltransferase like 23)
- Mlxipl (MLX interacting protein-like)
- Mss51 (MSS51 mitochondrial translational activator)
- Ncoa6 (nuclear receptor coactivator 6)
- Ndfip1 (Nedd4 family interacting protein 1)
- Nlrp3 (NLR family, pyrin domain containing 3)
- Nos3 (nitric oxide synthase 3, endothelial cell)
- Npc1 (NPC intracellular cholesterol transporter 1)
- Npy6r (neuropeptide Y receptor Y6)
- Nr1h3 (nuclear receptor subfamily 1, group H, member 3)
- Nr1h4 (nuclear receptor subfamily 1, group H, member 4)
- Oca2 (oculocutaneous albinism II)
- Opa3 (optic atrophy 3)
- Orm2 (orosomucoid 2)
- Osmr (oncostatin M receptor)
- Otc (ornithine transcarbamylase)
- Pappa2 (pappalysin 2)
- Phkb (phosphorylase kinase beta)
- Pkd2 (polycystin 2, transient receptor potential cation channel)
- Pkhd1 (polycystic kidney and hepatic disease 1)
- Plaat3 (phospholipase A and acyltransferase 3)
- Plekhn1 (pleckstrin homology domain containing N1)
- Ppa1 (pyrophosphatase (inorganic) 1)
- Pparg (peroxisome proliferator activated receptor gamma)
- Ppargc1b (peroxisome proliferative activated receptor, gamma, coactivator 1 beta)
- Prdx5 (peroxiredoxin 5)
- Prep (prolyl endopeptidase)
- Pygl (liver glycogen phosphorylase)
- Rap1gds1 (RAP1, GTP-GDP dissociation stimulator 1)
- Rdh1 (retinol dehydrogenase 1 (all trans))
- Sart1 (squamous cell carcinoma antigen recognized by T cells 1)
- Sc5d (sterol-C5-desaturase)
- Serpina12 (serine (or cysteine) peptidase inhibitor, clade A (alpha-1 antiproteinase, antitrypsin), member 12)
- Slc13a1 (solute carrier family 13 (sodium/sulfate symporters), member 1)
- Slc29a3 (solute carrier family 29 (nucleoside transporters), member 3)
- Slc5a10 (solute carrier family 5 (sodium/glucose cotransporter), member 10)
- Sod2 (superoxide dismutase 2, mitochondrial)
- Spi1 (Spi-1 proto-oncogene)
- Spin4 (spindlin family, member 4)
- Steap4 (STEAP family member 4)
- Stx2 (syntaxin 2)
- Tnf (tumor necrosis factor)
- Trp53inp1 (transformation related protein 53 inducible nuclear protein 1)
- Txnip (thioredoxin interacting protein)
- Urah (urate (5-hydroxyiso-) hydrolase)
- Wdfy2 (WD repeat and FYVE domain containing 2)
- Wdr11 (WD repeat domain 11)
- Wdr49 (WD repeat domain 49)
- Whrn (whirlin)
- Xrcc5 (X-ray repair complementing 5)
- Xylt2 (xylosyltransferase II)
- Zbed6 (zinc finger, BED type containing 6)
- Zscan10 (zinc finger and SCAN domain containing 10)
